heart (part 2 of 3)
Sus scrofa, TISSUES (Jensen lab), experiments channel; confidence from 1 to 5

1: A hollow muscular organ of vertebrate animals that by its rhythmic contraction acts as a force pump maintaining the circulation of the blood. 2: A structure in an invertebrate animal functionally analogous to the vertebrate heart.

Identifier: BTO:0000562
Parent terms: part of cardiovascular system
Child terms with annotated genes: heart ventricle (6068); atrium (6108)
Aspect: BrendaTissueOBO
Further genes annotated only to more specific terms: 403

Genes annotated directly: confidence 1, Aarhus; Array, continued:
BOC, GTPBP1, AUTS2, CLASP2, PTPRA, BCL2L13, TRMT9B, LSMEM2, TNS3, MIER3, SIRAL2, LIMCH1, NTRK2, CTRC, IMP4, DNAJC3, MRPL47, DDHD2, NUP98, CENPW, ZFPM2, BOD1L1, RTN4RL1, PRKCE, WDR7,
SYCE2, LOC100513863, YPEL1, ZNF24, APMAP, RNF145, TGFBR1, UBE2J1, CDC27, FKBP15, PIGU, BPNT1, PLEKHA1, SNX27, IPO13, HGSNAT, LEO1, TRMT6, KLF7, CDK13, RABGAP1L, ITGA9, MLXIP, RFC2, IL1R1,
SRSF7, MFAP3, NOM1, PUM3, FBXO11, RIMS1, INPP5K, IL17RA, EDEM3, SIK3, TDRD3, ABCC1, LAMTOR3, PKD2, PPP3CA, NSDHL, CDC25B, PXDN, OGA, EXOSC6, XPNPEP1, NAXE, KIAA1671, ATRN, SETD2,
PARG, DDHD1, XPO6, DAAM1, SLC9A8, PLAC9, CTDNEP1, RASAL2, MYO10, ANO6, JCAD, SLC30A1, ZDHHC3, STK35, UST, SIN3A, LRCH1, OLR1, NT5DC2, TOP1, MED15, PPARD, TNXB, CASTOR1, CDK14,
DNAJC8, CASP3, TMX3, SETX, PSIP1, U2AF1L4, ATP1B4, ANKRD12, ERLIN2, TM9SF4, CREBZF, VMA12, ITGA2B, NELFB, AUH, PLD1, TASOR, PPP4R3A, PARP16, DNAJC27, DPCD, A0A5G2RHI4_PIG, N4BP1, DNAJC1, ZC3H13,
CD9, RGPD4, TRIM47, GNAI3, VTA1, ERCC3, SFRP1, SPATA20, CNOT9, CYTH2, PCF11, LIPA, CCDC43, SLC25A43, PRPF40A, ART4, LOC100522569, PLEKHM3, TYROBP, USP8, CMTR1, ADGRA2, ACACA, ZNF511, GALNS,
STX7, SMC6, ASB1, RIOK3, BIN1, FBXO3, RALA, EPB41L2, IFT172, SECISBP2L, SRCAP

Genes annotated directly: confidence 0, Aarhus (670):
LOC100737912, TENT2, LAT2, FMNL1, TNFRSF19, ZNF713, CFAP97D1, DHX38, RFFL, LIN9, CTDSPL2, DUSP14, S100PBP, SORL1, WDR17, PLD4, CTH, OTUB2, CNBD2, ZNF668, LOC100514323, LRP1B, AHSA2, MSC, CCDC8,
TULP3, TYRO3, TOE1, CCNE1, LOC110256581, ATL3, FGFR4, PRR14, KCNK6, LIAT1, LOC100625890, STIM2, ARHGEF37, A0A5G2R2M0_PIG, SOX6, SKAP2, B3GLCT, ZNF524, RTKN, PIK3R4, IPPK, CA3, CCDC68, LOC102160313, CHST7,
GATM, PPP1R36, STX11, TSSK3, A0A287A0S5_PIG, CENPQ, PMM1, CHAF1A, HRG, USP53, HAO2, ZNF518A, TCHP, RHBDL1, SYDE1, KRR1, ANKRD13D, PCK2, LOC106510645, FLT4, GAS2L1, SMG9, OCIAD2, SCYL3, LOC100520491,
CLP1, RABEP2, MGARP, GPRASP2, A0A287A4T4_PIG, C9orf85, MKS1, ITGAL, KCNN2, PSPH, NFATC4, I3LSZ9_PIG, TTC8, VMAC, ZNF382, BLM, HDAC10, SPTY2D1, IMPDH1, ENC1, SNAPC5, CHKA, WDR83, SAAL1, XYLT2,
FBXW9, PIK3CB, F1RMA5_PIG, CCL16, FAM216A, GFPT2, PLEKHB1, KLHL26, SLC22A8, MTX3, TDRD10, METTL27, UBE2T, GPM6A, ACCS, CEMIP2, ZNF692, CTSL, TAC4, DSN1, PAXIP1, PRRG2, F1S9F7_PIG, SLC22A16, PRKCD,
IRAK1BP1, PAPLN, PRIMPOL, ORC2, F1S2L9_PIG, FAM193B, CHST1, ULK3, C4A, SLC25A15, BMAL1, TFB2M, RNF138, KCNH6, FAM184B, PARP9, MSH2, LOC100514009, ENPP6, DIS3, ALG2, VAV2, H1-0, TRMT61B, CFAP96,
HGH1, SUMF2, SHF, POC5, PMS2, RECQL, ADAM33, SLC35D2, RBBP8, ZDHHC1, LOC100156231, DPYS, ZNF608, SENP7, SYNE3, YOD1, SLC23A2, ZNF135, AMIGO2, FUT1, MYO1F, MAN2A1, GJB1, CCNI2, TNIK,
TES, HPX, A0A480RQR3_PIG, CD300C, CSMD3, A0A5G2RCA9_PIG, GAL3ST4, ZNF569, UTP15, CXCL14, ALG9, CCDC121, UPK3A, C2H11orf98, AGBL2, USP18, DNAJB14, ZNF783, ENO2, ZACN, THPO, KRI1, GCFC2, CRTC1, NEK3,
PRX, EXTL2, RRP8, SLC27A4, TMEM107, PMP2, RGS8, CLDND2, ZNF567, ZNF584, TCEANC2, SEMA3F, MYBPC2, AVL9, ZNF710, NRDE2, HK3, EEF1E1, PLEKHH1, WDR6, TNFRSF9, SH3BP1, TUBD1, ST3GAL4, ZNF408,
KIAA0586, LOC100522735, ARHGAP25, SNCAIP, IDNK, CAMKMT, DAO, POLA2, PALB2, MBLAC2, LPCAT1, CYSLTR2, ZNF197, PEX12, MACROD2, MTAP, SERTM1, SYP, KCTD18, NUDT18, SLC31A2, KLHL6, RASGRF2, NTF3, ACAP3,
NMI, TRIM59, PPP1R21, MAMSTR, CEND1, ZNF527, CEP76, DAPK1, HOOK2, CYP2C33, RNF220, RHBDL3, CTXN1, BRF2, ZNF35, ZNF236, TYW5, SIK2, ZNF354B, ZFAT, XPA, SETD4, HAUS1, ELMOD2, DTD2,
F1RY71_PIG, RAPGEF6, RCOR2, BLTP3B, DSE, DDX39A, ULK4, HMGB3, ME1, B3GNT5, TMEM176B, RFX5, PACRGL, FSCN2, TNIP2, MINDY2, CYB5R4, CDH8, AGTRAP, MUS81, G0S2, ARHGAP27, CCDC125, LOC100513741, QTRT2,
ZSWIM9, ELFN2, RAB7B, NUFIP1, ARHGEF18, DMRTA1, EXOSC2, GSDMD, MSH3, ZBTB48, ZSCAN20, PIM2, PROSER2, DENND2B, NR1I3, TP53I3, PIDD1, INSC, SLC39A4, PNKD, FBF1, SLC46A1, PMM2, ANKRD2, TECPR1,
FEZ1, RPGR, CAPN6, LOC100623035, ZNF410, SMKR1, SLC5A3, DCP2, PRKRIP1, LRRC1, TSPAN33, KLHL25, QTRT1, DHX34, FES, ERMARD, SNCA, NOL9, NSUN6, SLC37A2, QPCT, LOC100738906, GCK, NFKBID, DCAF4,
IZUMO4, CSKMT, CCDC159, TPCN2, CROCC, KCNAB1, CCM2L, STUM, CNTROB, ABHD1, DUSP29, CRACDL, LNX1, DRC8, FGD2, ITGB4, AP5B1, LOC106504547, SLC66A1, S1PR5, LOC100736569, SEPSECS, ATP2A1, RBM45, LOC110255204,
SLC46A3, FAM161B, CDKL1, PSTPIP1, TSEN2, SNAP25, EPB41L4A, PEX11G, HS3ST5, PI4K2B, AGXT2, PLXNA2, PRDM11, FER, FAM133A, LURAP1, PIK3CD, CEP70, FOS, ZSWIM1, TTC27, MST1, STOML1, ENOX2, MORN5,
KCNT2, CREB3L1, DYNC2I2, GAS2, CEP131, NR0B2, LYZ, DEF6, TPBG, CABLES2, OSBPL8, CTPS1, SRD5A1, DNAJC24, IQGAP2, TENM2, YME1L1, MMP19, APBB3, FAAP100, L3MBTL3, WDR54, DTX2, SHLD2, PER2,
ZNF646, LRRC3B, RMDN3, FAM227B, OAZ3, KLHL7, WNT9A, EXOSC5, CHAC2, PGA5, CYB561D1, P2RX4, RARRES1, LRRC23, GPT2, LOC100517161, VPS50, DIRAS3, LOC100520248, MYOZ1, ZBTB12, RAB34, A0A5G2QJF6_PIG, METTL2A, SMC2,
ITPR1, DUS4L, UNC93B1, TP63, CUL9, SERGEF, SLC39A11, COL16A1, TSPAN6, BCL2L12, LOC100520903, TRMU, OCLN, ITGAM, DRC10, USP31, CMTM7, VTCN1, GSTM3, INCENP, MPZ, GRAP, ANGPTL4, PIBF1, SERPINA1,
PLCD4, MAMDC2, PHKG2, DDC, NUP160, DDX59, STK39, FAM229B, CCR5, EDEM1, IQCC, BAALC, FAM91A1, POMC, CSAD, VSIG1, HOMER3, HMGCR, GPR160, F1RPY4_PIG, PTGR1, LOC106504195, VAV1, ZNF397, PGGT1B,
PIP4K2C, PHF21A, I3LCT9_PIG, ANKRD37, SLC7A1, ZNF133, BBS7, KLK1, RIBC1, PNMT, ELL2, LMNB1, LOC100525346, IFT80, KCNE3, LAYN, ARHGAP4, SLC16A3, TSSK4, JAK3, USB1, LOC100516891, SDS, LYPD6B, EFCC1,
METTL15, LOC100624035, DNER, KIRREL2, C5orf30, A0A287AP59_PIG, RMDN2, AQP3, PRIM2, ATG16L2, LOC100627222, PAMR1, CFAP263, WARS2, EVA1C, ZNF526, NOP9, TLE1, PIK3R2, FCER1A, GGT1, LOC100516085, ZNF341, SRFBP1, LRRC14,
KLHL13, TRIM4, PPM1D, APTX, SOCS1, SCD, PRSS12, I3L9K8_PIG, MANBA, TMEM102, FBXL16, PLXNA3, DOT1L, METTL8, DRC4, A0A287B522_PIG, KANSL1L, PTGER2, CCDC86, ZNF112, SLC66A3, ZNF200, EDN1, FAM169A, HYKK,
MAB21L4, RCC1, MCPH1, IGDCC4, GIMAP6, FMO4, AAAS, CSPG5, GALE, NAGLU, EML5, DRC1, RNF227, PMF1, EXOC6, ATM, ECRG4, SLC15A3, DACT3, LRFN2, IFT140, PURG, GBP2, CEBPB, ZNF263,
LOC397380, TIRAP, ZNF317, LOC100523964, EVC, RPS6KL1, PTPRCAP, LY96, RSAD1, SLC25A19, KIAA1328, MDFIC, KATNBL1, SPATA7, DPY19L4, ZSCAN12, ZUP1, CSNK1G3, NFATC1, LOC100627762, CPA1, ZNF575, ZPBP, ICAM3, HES4,
LOC100510957, LOC100737821, CD200, GHRH, SLC25A22, MAP3K15, GEM, NCMAP, ASB9, ZNF502, MRNIP, CNOT6, DCBLD1, NCF4, STARD4, GMFG, CCP110, CGREF1, TMEM138, CYB561D2, PTPN18, SCGB3A1, LRRC8C, TMEM117, CA9,
POLD1, FAM111B, TERB2, MAP2K6, ZBTB24, TSPAN7, FHL5, KIF3A, C9, FAM43B, SLC1A4, PGBD5, CDK17, FDXACB1, ATR, ZNF333, PAICS, DMAC1, SLC6A18, CCDC34

Genes annotated directly: confidence 2, Aarhus | confidence 1, Array (977):
A0A286ZS34_PIG, A0A5G2QDW9_PIG, A0A5G2R9S5_PIG, AAGAB, AAMP, AARS1, ABCF3, ABHD14A, ABHD4, ABHD6, ABR, ACACB, ACADM, ACADS, ACAT1, ACBD5, ACO1, ACOT9, ACOX2, ACSL4, ACSS2, ACTR3, ACVR1, ADCYAP1R1, ADD1,
ADH5, ADRB1, ADSL, AGAP1, AGPAT2, AHCY, AKAP11, AKR1B1, AKT1S1, ALAS1, ALCAM, ALDH3A2, ALDH4A1, ALDH5A1, ALDH6A1, ALG13, AMD1, AMFR, ANAPC13, ANAPC16, ANK1, ANKH, ANKRD40, ANP32A, ANXA6,
ANXA7, AP2A1, AP2B1, AP2M1, AP3S2, APOD, APOO, APOOL, AQP7, ARF5, ARF6, ARG2, ARHGEF2, ARHGEF6, ARIH2, ARL1, ARL2, ARL8B, ARMCX3, ARNT, ARPC1B, ARPC4, ARPC5L, ASB2, ASB4,
ASB5, ASPDH, ASPN, ATG3, ATG9A, ATP2C1, ATP5MG, ATP6AP2, ATP6V0C, ATP6V1E1, ATP6V1F, ATP6V1H, ATRAID, ATRX, AUP1, AVPI1, BABAM2, BAG2, BCAP29, BCKDK, BCL2L1, BECN1, BHLHE40, BLOC1S1, BMP5,
BOD1, BSDC1, BTG1, BYSL, BZW1, BZW2, C11orf1, C16orf72, C1orf198, C1QA, C1QC, C20orf27, C5orf24, C6H19orf33, C8orf82, CAB39, CACNG6, CALCOCO1, CALCOCO2, CALD1, CAMK2G, CAMKK2, CAV2, CAVIN3, CBR4,
CBX3, CCDC107, CCDC141, CCDC47, CCDC69, CCDC80, CCL21, CCN1, CCN2, CCNL2, CCPG1, CCT2, CCT3, CCT4, CCT6A, CCT7, CCT8, CD300LG, CD34, CD59, CD93, CD99L2, CDCA7L, CDHR1, CDIP1,
CDK16, CDK9, CDNF, CERS2, CFL2, CHCHD2, CHD4, CHMP3, CHMP4B, CHPT1, CHURC1, CIB1, CIB2, CISH, CITED1, CLDN5, CLEC14A, CLEC3B, CLNS1A, CLPTM1, CLPX, CLSTN1, CLTC, CLUH, CMPK1,
CNKSR3, CNN3, CNOT7, CNTF, COA4, COG1, COL18A1, COL4A1, COL4A2, COMMD1, COMT, COPB2, COPS2, COPS4, COPS5, COPS7A, COPS8, COPZ1, COQ10B, COQ4, COQ5, COQ6, COX15, COX7A2L, CPLX1,
CRISPLD2, CRKL, CSNK1G2, CTDSPL, CTF1, CTNNA3, CTSA, CTSS, CTSV, CTSZ, CUTA, CYB5A, CYB5R1, CYP27A1, CZIB, DALRD3, DAPL1, DARS1, DAZAP1, DCAF11, DCAF8, DCTN1, DCTN2, DCTN3, DCTPP1,
DDIT4L, DDX3X, DEK, DELE1, DENND5A, DGCR2, DHRS3, DLC1, DLD, DLG1, DNAJA1, DNAJA2, DNAJA3, DNAJB2, DNAJB4, DNAJB9, DNAJC10, DNAJC15, DNAJC21, DPP8, DST, DUSP3, DYM, DYSF, ECE1,
ECHDC1, ECHDC2, ECPAS, EDF1, EEF1D, EEF2K, EFHD1, EFR3A, EFTUD2, EGFL7, EHBP1, EHD1, EHD4, EHHADH, EIF1AY, EIF1B, EIF3A, EIF3D, EIF3E, EIF3I, EIF3J, EIF4A1, EIF4A2, EIF4EBP1, EIF5B,
ELL, EMC10, EMC2, EMC3, EMC8, EMG1, ENG, ENO1, EPB41L1, EPB41L3, EPHX2, ERGIC1, ERH, ERI3, ERP29, ESAM, ESYT2, ETFB, ETFRF1, EXOC5, EZR, F1RN91_PIG, F1RXG7_PIG, F1S4M2_PIG, FABP5,
FAF1, FAM120A, FAM20B, FAM53B, FAM78B, FARSB, FASTKD4, FBLN1, FBXW5, FCER1G, FDFT1, FGFR1, FGL2, FHIP1B, FILIP1, FKBP4, FKBP5, FLOT2, FMO1, FOXO4, FRZB, FSD2, FUNDC1, FUNDC2, FURIN,
FUS, FXR2, FYTTD1, GABARAPL2, GADD45G, GALNT11, GAS6, GATA4, GATC, GBE1, GCN1, GDI2, GFM1, GGA1, GGA2, GGTA1, GHR, GINM1, GLO1, GLUD1, GMPR, GNB5, GNG10, GNL3L, GOLGA4,
GOLIM4, GOLM1, GOLPH3L, GORASP2, GP1BB, GPAT3, GPC1, GPD1, GPD1L, GPS2, GPX8, GRB2, GRK5, GRN, GRSF1, GSK3A, GSTK1, GSTZ1, GTF2E2, GTF2I, GUCD1, H1-3, H2AZ1, HABP4, HAND2,
HAPLN3, HBS1L, HDAC5, HDGF, HDGFL3, HEY2, HIBCH, HIGD1A, HINT1, HIPK3, HK1, HMGB1, HMGCL, HMOX2, HNRNPA2B1, HNRNPAB, HNRNPD, HNRNPDL, HNRNPH3, HOMER2, HP1BP3, HSD17B12, HSDL2, HSF4, HYPK,
I3LM43_PIG, IAH1, IARS2, IFNGR1, IGFBP4, IGFBP6, IGSF1, IKBKB, IL13RA1, INPP4B, INPP5A, INPPL1, ISOC2, ITGA1, ITGA6, ITGAV, ITGB1, ITGB5, ITGB6, ITIH5, ITM2A, JPH1, JPH2, JUP, KBTBD12,
KCNH2, KCNJ4, KDELR1, KHDRBS3, KIAA0754, KIAA0930, KIAA2013, KIF1C, KLHL38, KPNA3, KPNB1, KTN1, KYAT3, LAMB1, LAMTOR1, LAMTOR4, LARP4B, LEPROT, LIAS, LIMS2, LIN37, LMF1, LOC100152566, LOC100155572, LOC100512195,
LOC100512926, LOC100518170, LOC100736566, LOC100737265, LOC102161654, LOC102162486, LONP2, LPGAT1, LRIG1, LRPAP1, LRPPRC, LRRFIP1, LRRFIP2, LSM14A, LUC7L3, M6PR, MAGED1, MAGT1, MAN2A2, MANBAL, MANF, MAP1LC3A, MAP1LC3B, MAP3K20, MAP3K3,
MAP7D1, MAPK14, MAPKAPK2, MAPKAPK3, MARCHF6, MARK1, MASP1, MAZ, MCCC2, MCEE, MCFD2, MCRIP2, ME2, ME3, MECP2, MESD, MFGE8, MFN2, MGMT, MGRN1, MGST3, MIA3, MICU1, MIF, MLF2,
MLLT11, MMP15, MPC2, MPDZ, MR1, MRC2, MRM1, MRPL1, MRPL10, MRPL13, MRPL14, MRPL18, MRPL2, MRPL3, MRPL38, MRPL43, MRPL46, MRPL52, MRPL53, MRPS11, MRPS17, MRPS24, MRPS26, MRPS27, MRPS35,
MRPS5, MRPS6, MRRF, MSH4, MSI2, MTARC1, MTCH1, MTDH, MTERF3, MTFP1, MTFR1L, MTIF2, MTMR1, MTUS1, MYCT1, MYH7B, MYO18B, NAA10, NAA50, NAA60, NAMPT, NAP1L1, NAPA, NARS1, NCKAP1,
NCL, NCOA4, NCSTN, NDUFA10, NDUFA5, NDUFAF1, NDUFAF3, NDUFAF7, NDUFB11, NDUFB5, NDUFS1, NEK7, NEK9, NELFE, NFKBIL1, NFYC, NHLRC2, NID2, NIPSNAP3A, NIT2, NMNAT2, NMRAL1, NOP10, NOP53, NPC2,
NPEPPS, NRBP1, NRDC, NREP, NSFL1C, NT5C2, NUBP1, NUCB1, NUDC, NUDT13, NUMA1, NUTF2, OAT, OGT, OPA1, ORMDL3, OSBPL1A, P2RY1, PA2G4, PABPC4, PACS1, PACSIN2, PAF1, PALMD, PANK4,
PARK7, PARP1, PARVB, PBXIP1, PCBD1, PCCB, PCMT1, PCOLCE, PCSK6, PCYT1A, PDAP1, PDCD5, PDCL3, PDGFC, PDIA4, PDIA6, PDK1, PDK2, PDLIM3, PDP1, PDPN, PDPR, PEA15, PEBP1, PECR,
PEPD, PER1, PFDN2, PFKL, PFN1, PGM1, PGP, PGRMC1, PHB1, PHB2, PHKA1, PIGC, PIGP, PIGQ, PITPNA, PITRM1, PJA2, PKP2, PKP4, PLEKHB2, PLEKHM2, PLIN4, PLK2, PLPBP, PLPP7,
PLXNB1, PMPCB, PNPLA2, POLR1D, POLR2G, POLR2H, POP7, PPA1, PPIA, PPIB, PPP1R15A, PPP1R3A, PPP2R2A, PPP2R5A, PPP2R5C, PPP6R1, PPP6R2, PPTC7, PRDX3, PREP, PREPL, PRICKLE2, PRMT1, PRORP, PROX1,
PRR13, PSMA3, PSMB7, PSMC1, PSMC5, PSMD1, PSMD11, PSMD3, PSMD6, PSMD8, PSME1, PSME2, PSME3, PSME4, PTCD2, PTCD3, PTGES2, PTPN1, PTPN11, PTPN21, PTTG1IP, PXDC1, PYGL, PYURF, RAB14,
RAB18, RAB1A, RAB2A, RAB3GAP1, RAB6A, RABAC1, RABEP1, RAD21, RALB, RALBP1, RALY, RAMP2, RAN, RANBP1, RAPGEF1, RASL11B, RBBP7, RBM10, RBM17, RBM38, RBM8A, RBPMS, RCAN1, RCN2, RETSAT,
REXO2, RGCC, RHEB, RHOA, RHOBTB3, RHOT1, RING1, RMDN1, RNF103, RNF149, RNF19A, RNF207, RNF5, RNF7, RNPEPL1, RNPS1, RPL12, RPL14, RPL21, RPL26L1, RPL32, RPN1, RPP21, RRAGC, RRAGD,
RRP15, RSRC2, RTN4IP1, RTRAF, RUVBL1, RXFP1, RXRB, RXRG, S100A11, SAP30L, SAR1A, SARAF, SARS1, SBDS, SCAMP3, SCMH1, SCN5A, SCRN3, SDF2, SDF4, SEC31A, SEC61A2, SEC62, SELENBP1, SELENON,
SEM1, SEMA4D, SEPTIN2, SEPTIN7, SERP1, SERPINH1, SESN1, SET, SETD3, SGCG, SGMS1, SH3GLB1, SH3KBP1, SKA2, SLA-DQB1, SLC10A3, SLC12A7, SLC16A7, SLC35B1, SMARCA2, SMG5, SMPD1, SMTN, SMYD2, SND1,
SNF8, SNRNP200, SNRPA1, SNRPC, SNX1, SNX3, SNX9, SPATS2L, SPCS3, SPECC1L, SPG7, SPOP, SPRYD7, SPTAN1, SPTB, SRP68, SRPK3, SRSF2, SRSF3, SRSF4, SS18L2, SSB, SSBP1, SSR1, SSR3,
ST13, ST6GALNAC4, STAU1, STBD1, STC2, STIP1, STRN4, STT3B, STUB1, STX16-NPEPL1, SUCLG2, SUN2, SUPT4H1, SYAP1, SYNCRIP, SYNM, SYPL1, SZRD1, TADA2B, TAF15, TAGLN, TAGLN2, TARDBP, TAX1BP3, TBCB,
TBX5, TCF25, TCN2, TCP1, TDP2, TEX261, TFAM, TFG, TGFB2, TGM2, THAP11, THOC7, THY1, TIGAR, TIMM21, TIMM50, TIMM8B, TIMP1, TINAGL1, TIPRL, TLN1, TLN2, TM4SF1, TM9SF2, TMA7,
TMBIM1, TMCO1, TMED4, TMEM106B, TMEM109, TMEM127, TMEM167B, TMEM203, TMEM245, TMEM248, TMEM259, TMEM263, TMEM38A, TMEM70, TMX4, TNFRSF12A, TNFRSF1A, TNIP1, TNNT1, TOMM20, TOP2B, TOR1AIP1, TRAM1, TRAP1, TRAPPC2B,
TRAPPC2L, TRAPPC9, TRIAP1, TRIM8, TRPC4AP, TSPAN13, TSPAN2, TSPAN9, TSPYL1, TTC1, TTC22, TUBA8, TUBGCP2, TUFM, TUSC3, TWF2, TXN, TXN2, TXNL1, TXNRD1, UBE2A, UBE2D4, UBE2N, UBE2Q1, UBE3A,
UBE3C, UBFD1, UBL7, UBP1, UBR3, UBXN1, UBXN4, UCHL3, UFC1, UPRT, UROS, USF2, USO1, USP11, USP2, USP28, UXS1, VAMP2, VBP1, VCAM1, VKORC1, VPS26A, VPS28, VPS4A, VPS72,
VWF, WAC, WARS1, WDR13, WDR26, WDR45, WDR55, WDTC1, WFIKKN2, WNK2, WSB1, WWP1, XBP1, XIAP, XK, YPEL5, ZBTB47, ZCCHC17, ZDHHC9, ZEB1, ZFAND5, ZFP36L2, ZMYND11, ZNF134, ZNF664,
ZNF75D, ZRANB2

Genes annotated directly: confidence 0, Array (1404):
ZAN, IGF2BP3, NTN5, IHH, SEMA4G, ISX, TFCP2L1, LOC100513557, DLK2, CFAP61, CCL24, NHS, ssc-miR-155-3p, ATXN7L2, TUBGCP5, ZNF831, SLITRK5, LHX8, TMCC2, KRT75, TLDC2, KCNG4, PNOC, CHGB, SLC22A6,
SCN3A, F1RXJ3_PIG, KLHL33, RGS17, PRRT2, RAC2, CAMKV, SPICE1, SDF2L1, BNC2, LRRTM3, SLC35B2, TAF5, BTBD19, LOC100156611, ADRA2B, FAM117B, LRWD1, LIPT2, CD22, RRM2, OTC, DENND5B, FGFR3, POLR2J,
PIN1, TMEM45B, COL21A1, SCRT1, SCNN1D, HOXB5, PRDM5, CCL11, TRIM7, PRPH, EIF2AK2, LGI1, MIR484, MACO1, SEMA3D, TBC1D30, ELP5, LOC100520042, COL26A1, CNTN4, CDK3, PDZD7, XCR1, SLC16A12, HIRIP3,
FGF21, MRPS30, PRSS53, DNAAF5, SYPL2, ZNF287, NIPAL1, A0A286ZS45_PIG, LOC100152428, CKAP2, CDCP1, ADGRB3, SIGLEC15, PRTFDC1, CLEC7A, NHSL2, CCN4, S100A6, UNKL, CLDN23, LOC100151922, ERICH3, CKAP2L, CADM2, PSD3,
PLA2R1, SYN2, NKX2-4, DENND2C, FIBIN, SAG, PACSIN1, CASP10, MICALL1, MIR99B, A0A5G2RFA1_PIG, RASA2, C2orf72, PARD6G, DIO3, EEF2KMT, POP1, BARHL1, KLHL1, TACC3, RAB19, KCNB1, SCRN1, ANKRD60, TEX14,
SLC5A8, C14H22orf15, IMPA1, MC3R, NTF4, FOXI2, ELAVL3, MCCD1, HELB, SYNGR3, LOC100515784, CC2D2A, NPHP3, PRND, IL12A, SIGLEC5, KCNK15, LRRK1, GALNT16, ZDHHC23, FAM170B, KIF15, TRPC4, LOC110258642, GNRHR2,
A0A287A7T3_PIG, C6H19orf18, LOC100158011, EFS, HPD, PRSS22, ART1, LOC100156766, TAFA3, KDM4C, PAFAH1B3, WDR27, RBM47, CLCF1, CYTL1, CEP20, KCNQ5, NRG3, LOC100513259, OLFML2B, MINDY4, MET, KIF20B, HSPB9, TRAF5,
ABCA7, SLIT3, ADGRG5, BICD1, TCF23, HAVCR1, NAA38, PLK4, CDH6, LOC100512549, DUSP13B, TTLL5, CENPE, WDR90, PITX3, SUSD3, ST8SIA1, POC1B, QRFP, HNRNPLL, CNTN5, CHEK1, ZIC3, CTNNA2, PDE9A,
K7GRN6_PIG, UPK2, CTSO, C5H22orf23, SEMA4F, ZBTB26, ADAMTS8, LRRC8B, C2orf73, SLC32A1, OR51E1, ADORA3, ALKBH4, CCDC188, LSAMP, PLPP5, HPSE2, ASTN2, SLC38A6, SLC1A1, STYXL2, HES3, NIPAL4, LRTM2, CYP2J34,
ACKR5, NGFR, GCKR, RFWD3, FLT3, PIANP, GC, FCSK, CCDC33, VIPR2, ZNF467, ADD2, CRYGN, A0A5G2RDH0_PIG, F1RI37_PIG, MAGEB18, HOXD4, MIR505, RFX3, SLC10A7, MIR29C, MIR100, GPR52, A0A287BGX5_PIG, PPAT,
OSBP2, EXD3, CDK1, C11orf80, LOC100512945, POLR1F, KCNN4, ENGASE, WDR38, RBM22, PRAP1, FAM177B, KCND2, CIDEC, HS6ST3, WDHD1, FOXL1, SGF29, NAPB, PDZRN4, SLC16A13, LOC100738739, CSRNP3, LOC100736710, HBE1,
LOC100514986, SH3TC2, VWA2, MARVELD3, LHFPL7, MDFI, GREM2, SYT9, TRIM13, PLEKHG5, BORCS5, STK32C, KLHL14, MS4A12, FRMD1, MSRB1, TMEM239, TTC9B, RNF182, YBX2, CHODL, GLCCI1, IFN-DELTA-5, RASSF4, MGAT5B,
LOC100517649, CENPK, PLCH2, ADRA2A, F1S501_PIG, PANX1, MMP7, NTPCR, GFRA2, NFXL1, MN1, LOC100520342, SCUBE1, C1QL3, GRHL2, STX1A, LOC110255217, CD8A, DISP3, SNRPD2, PSMB9, CTRB2, ABHD10, LGI3, NEFM,
LOC100523076, ssc-miR-19b, TMEM26, NKX6-1, B3GAT1, EYA1, SOX21, OR51F1, NEFH, LBP, BHLHA9, PILRA, ID3, NR2C2AP, CASS4, CYSLTR1, CD69, MDGA1, LIF, SBSPON, CASR, UNC80, I3LN83_PIG, ABCC10, SLC29A4,
WDR62, PHLDB2, STX18, ZNF268, RACGAP1, TTLL3, LOC110258087, MRPL12, LOC100154323, CALCR, LOXL4, SHISA2, TMEM178B, CHI3L1, KRT25, TTC9, CALY, PKD2L1, LOC100518442, ANKLE1, LOC100737988, REXO1, GPR183, PRR35, GPR19,
TMEM178A, ENTREP2, OTOS, PHGDH, BCS1L, SUSD4, TMEM67, LMTK1, SESN3, LOC100154979, CFAP157, ATP10B, BICDL2, DHX58, ABCB5, TGDS, FRMPD2, BTN1A1, RTTN, SLC68A1, LY75, BRAT1, TTC39B, CNTNAP5, CBLN4,
CD19, KYNU, MAP3K21, AMELX, NAGPA, CELA2, PPP1R35, STEAP1, RAP1GAP, NOL6, CDX2, FSTL5, VIL1, SOWAHB, CCNB2, ESPNL, NACAD, FBXO24, USP1, TBATA, LOC100620339, LOC100515166, NCAPD3, NKX2-8, CTCFL,
CLEC11A, GNAZ, SLIT2, CHAD, PTPRE, CLDN11, CXCL11, EPHB3, SLC35F3, ADGRG6, LOC100512174, HMX1, IGSF11, LOC102162791, PTCRA, CAPN3, CD37, F13A1, KNDC1, ZNF684, TRIM62, SIDT1, POU3F4, GPX2, NLRC3,
IL18R1, SEZ6L, DIAPH3, CSNK1G1, BSPRY, POLD3, ZNF792, GALNT5, TMEM139, ITGB3, F1SUX2_PIG, CCBE1, RASD1, GLI2, OR5C1, P2RY10, MASTL, SNX20, DDX60, NUP93, MIR378-1, GDPD5, LOC100158167, DNAH12, SFRP2,
HPS5, GP2, SPMI, REM1, E2F1, MAP6, CDC20, LOC100620277, HOXB2, LOC100153340, PLA2G1B, SLC44A4, ISM2, PTPN23, DPP10, SLC22A15, SGSM2, C1RL, FRS3, MAPK4, PITX2, KIRREL3, HMGCLL1, SLC26A5, COL9A2,
MROH6, BICDL1, OASL, LOC102165484, LSM2, ANP32E, ZFHX4, DTX3L, MIR551A, RIPK4, H2AC1, LOC100153519, KIF24, TUBGCP4, SH2D7, CREB3L4, CCDC177, LOC100522263, RAB27B, SRSF12, CALHM2, PSD, PLPP2, GAREM2, SIM1,
INHBA, CLEC19A, ABTB3, KIF27, KCNK17, LOC100152878, SLC3A1, MIRLET7A-1, MED12L, TMEM181, UPTI, ALDH1L1, HMX2, SNAP91, LOC100524388, CRACR2A, I3LA07_PIG, POLE, PRDM15, ELOVL1, CLC, PDE1B, CACNA1E, NEURL3, PRDM1,
TRIM15, CLDN18, AHCYL1, TUB, RHBDF2, ZDHHC15, CACHD1, NR5A2, UQCC1, DMRT1, RMC1, ONECUT2, LCK, TOR2A, INO80E, NFATC2, ITGA8, SGPP2, SMPD3, SLC45A3, KCNQ4, LOC100516631, ASCL4, DLEU7, BTBD17,
LOC100739499, TOMM20L, A1BG, FBXO39, CACNA1I, TFF2, VILL, DGKA, PHYHIP, APOM, RAD51AP1, LTBP2, CCDC60, PRSS36, PCSK4, LOC100153240, ATAD2, EVL, SLC24A2, UBASH3B, QRFPR, IFNA1, TRIM14, TKTL2, LOC396787,
F1S1S3_PIG, FIGLA, OSBPL6, PTPRD, TMEM132B, PRR15, DMRTA2, PIGV, BEST1, KASH5, GUCY2D, ERI2, MDN1, INF2, SYT13, PARVG, SHTN1, STK33, LOC100737816, FAM53C, JMJD7, TMEM176A, ADSS1, COL13A1, INSYN2A,
TRIM10, SP7, RECK, PTTG1, A0A287BQ31_PIG, KRT18, CORO1A, A0A5G2QZE0_PIG, TLR9, ZNF711, ZNF648, TRIM41, C9orf131, ATP6V1B1, ASAH2, CTNNBIP1, ACKR1, WNT1, CEP290, MMP24, F1S975_PIG, A0A5G2R693_PIG, COXFA4L2, C15orf48, DENND2D,
OTOP3, PRSS16, GRAP2, CDH16, GLI1, TMEM234, NPAS3, DCLRE1B, HOXD3, SACS, CLDN8, CASP9, OR6V1, MIR149, SRRD, LRRC43, SDC1, C17H20orf173, NOX5, CNTN3, CDC14A, PCGF6, GRAMD2B, TREM1, FAM89A,
CTNND2, SYNDIG1L, LOC100156107, MYEF2, LOC100518301, LRRC38, EVI2B, ORAI2, ADGRA1, DCTN6, SVOP, A0A5G2QQM5_PIG, POU6F2, MTMR11, NR5A1, ZNF26, LOC100624086, VAT1L, LOC100154182, KCNU1, TGM3, GPC6, PLCG2, MIR105-2, CARMIL1,
MIR1285, ALOX15B, GZMM, SLC34A2, RASGRP1, DAB1, HSD11B1L, HOXB8, ZDHHC14, EGFL6, FANCG, DUS1L, CCT8L2, ABCG8, PLEKHS1, NEURL1, BPIFB2, CMKLR2, PARD6B, LOC102158088, ALPK1, SLC26A2, SP6, MIR362, SCLT1,
CHST11, DMXL2, LRRC4, TRPM6, FZD10, SLC66A2, CTTNBP2, ZFP92, VSTM2A, DUSP10, CAVIN4, C14H8orf74, ssc-miR-365-3p, TINF2, TCEAL4, DRD2, LOC100623999, SCN4A, FOXB1, SGSM1, NKX2-1, SP110, NEIL3, LDLRAD1, ST6GALNAC5,
SRCIN1, LOC100157508, WNT4, MEPCE, HOXA4, SEC16B, NDP, PHF10, EXOSC3, TMEM116, SNTB1, FAM171A2, SPINK4, AWAT2, CEACAM19, NCF1, LOC100153719, NDST3, ARMC9, CELSR3, TRHDE, A0A287BDN8_PIG, TEX44, LOC100156062, PIF1,
RUNX1, LRRC75B, ZNF582, KIF14, STK32A, ADAMTS5, PLA2G3, FOXD4, GSTCD, MAP3K12, LOC100516511, DUOX2, ARHGAP17, SOHLH1, A0A5G2RGZ8_PIG, ARHGAP39, F1RWE6_PIG, RBM4B, VDR, PROK1, EPHA8, DOK5, RD3, GRM1, ARHGEF40,
IQSEC3, KIAA2012, ANKRD13B, AMN, CLASRP, RRN3, RHPN2, CYP11A1, FGF8, SORCS3, CLDN17, SCUBE3, NEK8, BRINP2, AKAP10, CCL19, SLC2A7, PRPS2, RDH5, ASXL3, MIR218-1, DBP, SPATA2L, STON2, CYP4A24,
ZBTB8A, DISC1, KRT82, POU2AF1, ATP10A, LMX1B, GPR37L1, TREX2, DSG1, FCGBP, RBM14, SOST, FSD1L, COLGALT2, CD247, SERPINA3-2, JPH4, ACE2, F1S6W1_PIG, SLC7A8, SHOX2, ssc-miR-92a, ASAP3, WFDC5, ID4,
RASL10A, P2RY14, SPNS3, AMBP, EME1, SELL, NR2F1, EXOC3L2, STS-2, DERL3, PIP4P2, LRIG3, EDA, TMEM192, DPF1, GZMB, ZNF516, DFFB, LY6H, BCAS1, MIR9-1, MAGI2, SCIMP, EML2, ASPHD2,
SPSB4, VSX2, SPACA4, OR51G2, HNF1B, SIRT7, UFM1, QPCTL, DSCAM, A1CF, GAN, NLN, TTC39C, GRIK3, RNF114, FA2H, TEC, PIKFYVE, NPTXR, TMEM255B, DBH, ADAMTS19, TTC24, PRDM6, CASP8AP2,
MERTK, VWC2L, TLCD3B, ATP6V0A4, DDX4, SPATA3, A0A287A642_PIG, CEP89, OLIG1, LCORL, UPP1, KLHL42, GALNT9, HOXC13, NADSYN1, SYTL2, KRT32, SAMD5, VENTX, SSTR1, IYD, SORCS2, TCFL5, GPR68, ADGRL3,
SLC30A3, SPRED3, MMP1, RNF223, SPATA18, F1RHG2_PIG, AVP, MIR205, HSD17B1, ATCAY, OR51E2, MEIS3, RAD18, PAQR5, SLC4A7, DCX, PIEZO2, ARNT2, VAMP1, SNPH, TLL1, RP1L1, CDS1, PLK1, RGSL1,
HPSE, SLC5A4, CSF3, MIR429, PAK3, UBE2C, FMN2, KLHDC7A, SLC45A1, RANBP17, SH2D6, ZKSCAN4, STRA8, RAD54B, GCC1, HGF, CEP85L, ESCO2-2, KLF8, SP9, KRT72, SERPINA5, RNF151, PAQR4, KIF17,
TMC3, USP35, CCDC120, LOC100157785, MYO16, PROX2, COL8A2, CCL17, TRAF7, WNT7A, NGB, FTCD, ST3GAL5, CPEB1, TTC39A, SEMA7A, IGSF9, IGF2BP1, SYTL5, TIPIN, LOC100124654, HOXB1, IFFO2, NRIP3, SIX2,
DDX47, TC2N, IFNAR2, GPX7, FAM76B, SLC25A21, CYP7B1, TRAF3IP3, KCNA3, LCN6, NLRP7, APOBEC3B, CCDC137, DCP1B, SLX4, EMID1, FOXF2, SLC22A23, NPFF, CABCOCO1, ACAT2, LRRC15, PPP3R1, TTC7A, A0A287BRI2_PIG,
LYPD1, IZUMO1, HAS2, F1RF63_PIG, WNT9B, CEP128, CD3G, RIMS2, PRKCQ, RAB11FIP5, C1orf54, XKR4, MATN1, MIR146B, CHADL, UTF1, UNCX, HOXA13, NEMP2, GDAP1L1, TYMS, REXO5, NEXMIF, SYCP2, PTPN7,
MACROH2A2, TRAT1, CEP126, GRIN3A, GABRD, LRP2, EYA2, ZNF184, SRGAP1, ALG1, PGAM5, PCYT1B, DUSP5, IL22RA1, OR51C1P, PHYHIPL, XRCC3, RSPH14, TIAM1, OR4K2, RHCE, LOC102166678, UCP3, LETM2, MOGAT2,
ADGRB2, NUDT1, CTRL, DNAH9, SKOR2, COL4A6, ZCCHC4, PKP1, RPAP3, CYP21A1, HSD3B1, LRFN3, MDGA2, GPRC6A, P2RY13, SCIN, CAMK1D, IKBKE, IZUMO2, F1S9H7_PIG, SLC9A2, MTFR2, GPA33, GASK1A, DUOX1,
MGAT4C, LOC100514860, TMEM266, LOC100512976, KLF5, LOC110258217, DTL, GREB1, CHRNA9, CCDC24, ABAT, SPATA13, TIPE3, MAL2, AP1S1, LOC110259001, AKAP7, INS, MICALL2, CYP2W1, EPHB2, C1orf112, CES3, KCTD17, GFRA4,
NHLH2, MEGF11, CELF6, CFAP65, DNAJB3, PLEKHH2, TLL2, ST8SIA2, TMEM145, ENO4, DMAP1, NLRP4, PI15, CHRDL2, PRUNE2, SKA3, LOC100155138, SLITRK6, SOX9, OR51G1, IVL, FBXO17, FAM181B, RNF217, CDCA7,
LRIT1, CACNG5, TOR1AIP2, GRIK5, ADCY10, FNDC8, ST6GAL2, PRF1, AURKB, MS4A8, SPRYD4, CLDN4, SLC5A2, FGF23, DBNDD1, LOC100517771, FAM221B, MIR187, TMEM237, GNG13, DENND11, LOC110259104, GDF2, LOC100518330, SLC10A2,
CRNN, H2AW, SBSN, SLC43A2, SNX2, SNAPC1, HOXA2, ITPR3, HHIP, LANCL1, MPZL3, BCL11B, ENTR1, PCLO, MREG, TMEM108, SCML2, GALP, HMGA2, LOC100152206, ERCC6, LOC100513868, LOC110260678, SFI1, CA10,
MIR196A-2, SOSTDC1, LOC100157581, TMEM229B, CELA1, LGALS4, PLS1, OLFM3, CNTN6, PSAT1, SLC25A47, CFAP70, DKK2, TMEM151B, PACC1, KCNG2, OGDHL, RNF183, ADAT1, HNF1A, PNPLA1, LOC100153093, ADH1C, NANOS1, FAM3B,
YDJC, GPRASP3, SLC28A1, IL25, CCDC74B, IGFBP2, CDH24, BTBD8, TFPI, MOK, HENMT1, CLMN, KLF1, PLIN3, FGF12, MYT1L, ANO9, GRM7, RIMKLA, RHOU, RBM23, ITGA2, KRTCAP3, MYCN, SLC1A7,
TRMT10B, F1RYH2_PIG, HCRT, NPSR1, XRRA1, ssc-miR-708-5p, ZNF182, ZNF536, A0A5G2QSM7_PIG, PCSK9, CEP192, RUFY4, SLC30A8, CLDN14, GATA5, MCHR1, LOC100525318, BPIFA1, PRDM10, ITIH2, RAB36, GRP, HPS1, LOC100523079, LRCH2,
KCP, GDF11, CRTAC1, DISP2, CNNM2, REPS2, FBXO25, MIR504, FCRLA, FBLN7, MMS22L, LHCGR, KCNG1, KISS1, KLHL35, SEC14L5, CMTR2, NEURL1B, WDR87, LDLRAD2, MIR34A, GPR137B, TCHHL1, OPRK1, RUMY1,
VANGL2, DOCK10, REG4, NTRK3, A0A5G2QZ01_PIG, SEMA4C, GJD4, SH3BGRL, CDH23, MAPK10, SEPHS1, SYT1, FUT9, PRR19, ZBTB37, AGMO, SUV39H1, KLHL29, LOC100622424, TLE3, HELLS, CD200R1, CNTN1, OBP2B, METTL1,
FBXL8, PRSS56, CMAH, RASSF10, PHLPP2, CFAP58, CBFA2T3, A0A5G2R6Z1_PIG, IZUMO1R, CEP170B, BANK1, SLCO1A2, MIR30D, COL4A4, DMRTB1, CLMB, ZNF541, RNF222, SFTA2, ATG9B, HERC6, RPRML, MIR27A, CSF2, LZIC,
LOC100625810, GPR6, PGLYRP2, MIR214, F12, DDX23, SFRP5, ENDOD1, A0A5G2QGQ9_PIG, TDRD1, F1RXJ8_PIG, NMUR1, PCDH9, AKAP17B, ZNF34, BTD, I3L7K4_PIG, TMEM213, SLC25A53, GPR173, CPNE5, SASH3, TLR5, MCM4, AK4,
RAB11FIP4, SPATA17, FOXA3, PARP8, NAALADL2, LOC110258323, PFKFB4, MYO1G, TMPRSS6, CACNG1, SRXN1, NTNG1, UPF2, CDH22, SLC13A4, DYNC2I1, FOXA2, DNAAF8, A0A5G2R0J5_PIG, EDAR, BBS12, SERPIND1, TBX19, TBX15, ARID3B,
TLR8, LOC100154042, MTFR1, HOXB6

Genes annotated directly: confidence 1, Array (725):
A0A286ZW56_PIG, A0A287AX26_PIG, A0A287B5Q2_PIG, A0A287B6P1_PIG, A0A5G2QED1_PIG, A0A5G2QG23_PIG, A0A5G2R0P8_PIG, A0A5G2RBJ3_PIG, AASDH, ABCA6, ABCB9, ABCG2A, ABCG5, ABHD12, ACBD3, ACP5, ADAM12, ADAMTS10, ADAMTS13, ADCY1, ADGB, ADGRL1, AFF2, AGAP2, AGPAT3,
AHNAK2, AK2, AKTIP, ALG8, ALKBH5, ALS2, AMMECR1, AMT, ANAPC11, ANAPC2, ANAPC4, ANG, ANKLE2, ANKRD10, ANKRD34C, ANKRD44, ANKRD50, ANLN, ANPEP, AOPEP, APCDD1L, APH1A, APOA4, AQP5, ARFGEF3,
ARHGAP32, ARHGEF16, ARHGEF26, ARK2C, ARL6IP1, ARMCX2, ARSA, ARSL, ASIC1, ASPNAT, ATG5, ATP6V1B2, ATP8B1, ATPAF2, ATRNL1, ATXN1L, AVEN, B4GALNT1, B4GALNT2, BABAM1, BACH2, BAG5, BBC3, BCAT1, BCL2L11,
BHLHE41, BICC1, BLNK, BMP7, BRCA1, BRD7, BRI3BP, BRICD5, C1QL4, C1QTNF1, C2CD5, CA11, CABLES1, CACNG4, CACNG8, CADM3, CAND1, CAP1, CARF, CCDC127, CCDC39, CCDC97, CCNB1, CCNT1, CCRL2,
CCT5, CD1D, CD2, CD276, CD3D, CD55, CD72, CD79A, CD84, CDC34, CDC7, CDK4, CDKL5, CDKN1A, CDKN1B, CDKN2A, CDKN2B, CDON, CENPM, CEP164, CEP95, CHCHD5, CHGA, CHMP2A, CIAO2B,
CIC, CIDEB, CISD3, CKB, CLDN1, CLDN3, CMBL, CNIH1, COG4, COL11A2, COL22A1, COL2A1, COLEC10, COMTD1, COX10, CPLANE1, CRB2, CRHR1, CRTC3, CRYBB3, CSF1, CSF3R, CSMD1, CSTF2T, CTDSP2,
CTNS, CWC25, CYP2A19, CYP3A22, CYSRT1, CYTH4, DACT1, DACT2, DCT, DEPDC5, DGKQ, DHTKD1, DIABLO, DIO2, DLGAP2, DLL1, DMPK, DNASE1L1, DNHD1, DNM3, DNMT3B, DOCK8, DPEP1, DPP6, DPP7,
DPP9, DRAXIN, DSPP, DUSP16, DUSP18, DYNC1LI2, DYNC2H1, EEF1AKMT3, EEFSEC, EGFR, EIF1AD, ELP3, EMX2, EN2, ENTPD7, EPHA5, ERFE, ERGIC3, ERMAP, ETS2, F10, F1RIK6_PIG, F1S7L1_PIG, F8A1, FADS6,
FAIM2, FAM120C, FAM178B, FANK1, FAT3, FBXO33, FCN1, FCN2, FGD3, FGD6, FGFR2, FHL3, FIGN, FILIP1L, FIP1L1, FIS1, FLRT3, FMNL2, FOXE3, FOXJ1, FOXJ3, FOXN4, FOXP2, FOXP3, FOXQ1,
FRAS1, FXYD3, GAL3ST1, GALR3, GAS2L3, GATA3, GFUS, GHRHR, GID8, GIGYF1, GMFB, GNL2, GOLGA7, GPR107, GPR180, GPRC5C, GPRIN1, GRAMD2A, GRAMD4, GREB1L, GRIFIN, GRIN2C, GSG1L, GSPT1, GTF2IRD1,
GTPBP2, GTSF1, GUCA2B, H2AC12, H2AC20, H2AC21, HAMP, HAS1, HAUS6, HAX1, HCN3, HDAC1, HES7, HEXD, HHAT, HIC2, HMGXB4, HMOX1, HMX3, HNF4A, HNRNPC, HOOK3, HR, HS6ST2, HSD11B1,
HUS1, I3LAX9_PIG, ICA1L, IGSF10, IKZF2, IKZF3, IKZF4, IL17F, ILDR1, IREB2, ISG15, KANK4, KANSL3, KCNC2, KCNC3, KCNE5, KCNMB1, KCNN3, KCTD3, KDM4A, KIAA1549, KIF21B, KIF2A, KLHDC7B, KLHL22,
KMO, KRT15, LANCL2, LCAT, LDAH, LGALS7, LHB-2, LHFPL4, LHX2, LMO3, LOC100152710, LOC100152940, LOC100153366, LOC100153468, LOC100154128, LOC100154757, LOC100156664, LOC100157018, LOC100157955, LOC100157987, LOC100512210, LOC100513517, LOC100513889, LOC100514909, LOC100515348,
LOC100515534, LOC100515837, LOC100519473, LOC100521140, LOC100521562, LOC100522225, LOC100524431, LOC100524855, LOC100623255, LOC100624131, LOC100624152, LOC100624226, LOC100626318, LOC100627167, LOC100736743, LOC102158693, LOC102164547, LOC102165149, LOC102165849, LOC106504189, LOC110255326, LOC110257159, LOC110258131, LOC110259080, LOC110259162,
LOXL2, LPAR4, LRP10, LRR1, LRRC27, LRRC3C, LRRC45, LRRC47, LRRC73, LRRIQ4, LRRN4, LSM1, LTA, LYZL6, MAD2L1BP, MADCAM1, MAML2, MAML3, MAP2, MAP3K7, MAP3K9, MARF1, MARK4, MAST4, MAU2,
MBP, MCM2, MCOLN2, MED23, MED24, MEGF6, MEIS2, MESP2, MEX3A, MIR105-1, MIR107, MIR1224, MIR124A-2, MIR130B, MIR133B, MIR1343, MIR181A-1, MIR181B-2, MIR182, MIR185, MIR192, MIR195, MIR210, MIR212, MIR23A,
MIR23B, MIR320, MIR324, MIR326, MIR338, MIR342, MIR370, MIR383, MIR411, MIR503, MIR652, MIR7-2, MIR874, MIR935, MIR95, MNAT1, MNX1, MPPE1, MRPL45, MRPS15, MST1R, MTMR9, MYBL1, MYBL2, MYH1,
MYO1D, MYO5A, MYRIP, NAB2, NAGA, NANOG, NAPG, NASP, NAV3, NCAPG2, ND6, NDEL1, NDFIP1, NDRG2, NDUFB4, NEDD9, NFASC, NFKBIZ, NGEF, NKD1, NLK, NLRC5, NLRP12, NME4, NOL12,
NOL4L, NONO, NOVA1, NPAS2, NPL, NPPC, NPW, NR1I2, NR4A1, NRROS, NRSN2, NRXN2, NTAN1, NUDCD1, NUDT21, NUP210, OGFOD1, OPHN1, OR13G1, OSCAR, P4HA3, PABPC1L, PABPN1L, PAEP, PAK6,
PAPPA, PAX2, PCDH15, PCGF2, PCLAF, PCSK5, PDCD11, PDCD1LG2, PDE10A, PDE1A, PDE1C, PDSS2, PDXK, PDYN, PERM1, PFAS, PFKFB3, PGAP1, PGLYRP1, PGS1, PHETA2, PIK3AP1, PIK3R5, PIP4K2B, PIP5KL1,
PLA2G2C, PLCE1, PLEKHG2, PLIN1, PLOD3, PLXNA4, PLXNB3, PLXNC1, POLR1H, POMT2, PON2, POT1, POU2F1, PPP1R13L, PPP4R2, PRDM12, PRELID3B, PREX1, PRM1, PRMT2, PRMT5, PRPF6, PRR30, PRRT1, PRRT3,
PRRX1, PRRX2, PSKH1, PSMB3, PSMD7, PSMF1, PTBP2, PTGES, PTPN14, PUF60, PUS10, PYGO1, QPRT, RAB15, RADIL, RARRES2, RASSF2, RBL2, RELN, RELT, REPIN1, REV3L, RFLNA, RGS10, RGS6,
RHNO1, RHOH, RINL, RLIM, RMI2, RNASE1, RNASEH2B, RNF115, RNF139, RNF144A, RNF41, ROBO1, RPA3, RPE, RPL7, RPS2, RSL1D1, RTL1, RUNX3, SACK1A, SACM1L, SARM1, SCAI, SCART1, SCML1,
SCN8A, SCNN1A, SEC11A, SENP1, SERPINB9, SERPINE1, SERPINF1, SF3B3, SFMBT2, SFXN5, SGSH, SH3RF1, SH3YL1, SHANK1, SHISA9, SLC11A1, SLC16A10, SLC16A5, SLC18A2, SLC26A1, SLC29A3, SLC2A10, SLC2A8, SLC35E3, SLC35G1,
SLC38A5, SLC38A9, SLC5A9, SLC6A17, SLC7A9, SLC8A2, SLC9B2, SMARCC2, SMCP, SNORC, SNW1, SNX18, SOCS3, SPAG1, SPAG5, SPATS2, SPO11, SPOCK3, SPRY1, SREBF2, SRSF10, SRSF5, SSBP4, ssc-miR-1249, ssc-miR-139-5p,
ssc-miR-199b-5p, ssc-miR-2366, ssc-miR-28-5p, ssc-miR-296-5p, ssc-miR-30a-5p, ssc-miR-455-3p, ssc-miR-769-3p, SSTR5, ST3GAL2, ST6GAL1, STAT1, STIL, STK36, STK40, STOX2, SULT4A1, SYF2, SYNE1, SYNE4, SYNGAP1, SYT12, TAF1, TANC2, TAOK2, TAP1,
TBC1D22B, TBXAS1, TENM1, TET1, TET3, TG, THOC1, TLR2, TM4SF20, TMEM135, TMEM175, TMEM184A, TMEM191C, TMEM278, TMEM37, TMTC1, TNC, TNFRSF18, TNFSF12, TNRC6A, TNRC6C, TOP2A, TP23, TP53BP1, TPPP,
TPX2, TRA2B, TRADD, TRAF1, TRARG1, TRDMT1, TRERF1, TRIB1, TRIM9, TRPC1, TRPS1, TSFM, TTBK1, TTC33, TTLL10, TUBB1, TUBB4A, TXNDC5, UBXN7, UHRF2, USP40, UTP23, UTS2, VAMP3, VAMP7,
VAPA, VAX1, VGLL3, VIPR1, VPS35, VPS35L, VTI1A, VWA5B2, WDR86, WFDC2, WNT10B, WRN, WWOX, WWP2, XKR6, ZBTB43, ZBTB7C, ZC3H7A, ZDHHC6, ZGPAT, ZMYM2, ZNF346, ZNF436, ZNF800, ZNF862

Genes annotated directly: confidence 2, Aarhus | confidence 0, Array (313):
A0A287BKK9_PIG, A0A5G2QKY7_PIG, AAMDC, ABCD1, ABCF1, ABL1, ACAD10, ACSF2, ADI1, AK1, AKT2, ALB, ALDOC, AMOTL2, ANKRD33B, AP2S1, APOA1, ARPC3, ASB11, ASB8, ATP6V1C1, BAG1, BAP1, BAX, BBLN
